GO term: ligand-gated calcium channel activity
Species: Mus musculus
Database: Gene Ontology annotations
Description: Enables the transmembrane transfer of a calcium ions by a channel that opens when a specific ligand has been bound by the channel complex or one of its constituent parts.
Identifier: GO:0099604
Parent terms: is a calcium channel activity; is a ligand-gated monoatomic cation channel activity
Child terms with annotated genes: intracellularly gated calcium channel activity (16); glutamate-gated calcium ion channel activity (10); pH-gated calcium channel activity (1)
Aspect: molecular function
Evidence codes: IBA biological aspect of ancestor; IEA electronic annotation; IMP mutant phenotype; ISO sequence orthology; ISS sequence or structural similarity; TAS traceable author statement

Genes annotated directly (7):
- Gria1 (glutamate receptor, ionotropic, AMPA1 (alpha 1)): enables, ISO
- Gria3 (glutamate receptor, ionotropic, AMPA3 (alpha 3)): enables, ISO
- Mcoln1 (mucolipin 1): enables, IEA; ISO
- P2rx1 (purinergic receptor P2X, ligand-gated ion channel, 1): enables, IEA; ISO
- P2rx4 (purinergic receptor P2X, ligand-gated ion channel 4): enables, ISO
- Trpm2 (transient receptor potential cation channel, subfamily M, member 2): enables, IMP PMID:21753080; ISS; IBA; IEA; 1 more
- Trpm8 (transient receptor potential cation channel, subfamily M, member 8): enables, IBA

Shown not to apply (3):
- Scnn1a (sodium channel, nonvoltage-gated 1 alpha): enables, TAS PMID:38123150
- Scnn1b (sodium channel, nonvoltage-gated 1 beta): enables, TAS PMID:38123150
- Scnn1g (sodium channel, nonvoltage-gated 1 gamma): enables, TAS PMID:38123150

Further genes annotated to more specific terms (23):
- Ryr2 (ryanodine receptor 2, cardiac)
- Mcoln2 (mucolipin 2)
- Bnip1 (BCL2/adenovirus E1B interacting protein 1)
- Trpv1 (transient receptor potential cation channel, subfamily V, member 1)
- Grin2b (glutamate receptor, ionotropic, NMDA2B (epsilon 2))
- Itpr1 (inositol 1,4,5-trisphosphate receptor 1)
- Grin2d (glutamate receptor, ionotropic, NMDA2D (epsilon 4))
- Grik2 (glutamate receptor, ionotropic, kainate 2 (beta 2))
- Itpr3 (inositol 1,4,5-triphosphate receptor 3)
- Tpcn2 (two pore segment channel 2)
- Grin2a (glutamate receptor, ionotropic, NMDA2A (epsilon 1))
- Pkd2 (polycystin 2, transient receptor potential cation channel)
- Ryr3 (ryanodine receptor 3)
- Tpcn1 (two pore channel 1)
- Mcoln3 (mucolipin 3)
- Asic3 (acid-sensing ion channel 3)
- Grik1 (glutamate receptor, ionotropic, kainate 1)
- Ryr1 (ryanodine receptor 1, skeletal muscle)
- Trpa1 (transient receptor potential cation channel, subfamily A, member 1)
- Itpr2 (inositol 1,4,5-triphosphate receptor 2)
- Grin1 (glutamate receptor, ionotropic, NMDA1 (zeta 1))
- Gria2 (glutamate receptor, ionotropic, AMPA2 (alpha 2))
- Grik3 (glutamate receptor, ionotropic, kainate 3)
